Organism: Homo sapiens
Source: Rat Genome Database Pathway Ontology annotations
Evidence codes: EXP inferred from experiment

Genes annotated directly: EXP from SMPDB (34):
SLC22A2 SCNN1D SCNN1A AQP1 NR3C2 SLC7A9 SLC3A2 ATP1A4 ATP1A2 CLCNKA AQP2 ATP1B2 SLC6A20 SLC38A4 ATP1B3 SLC14A2 SLC12A3 SCNN1B ATP1A3 SLC7A5 SLC3A1 AQP3 FXYD2 ATP1B4 SLC22A6
SLC7A6 ATP1B1 SLC1A1 ATP1A1 SCNN1G SLC12A1 SLC7A7 SLC12A6 SLC7A8

Pathway: chlorthalidone pharmacodynamics pathway
The pathway of chlorthalidone-target interaction and of the biochemical or physiological responses to drug. The drug blocks the sodium-chloride symporter and is used in the treatment of hypertension and as an adjuvant for treating edema. Genetic variations can cause differences in the response of the organism to the drug.
Identifier: PW:0002124
Parent terms: is a chlorthalidone drug pathway
